ileus
Homo sapiens, Harmonizome dataset HPO Gene-Disease Associations

Link: http://compbio.charite.de/hpoweb/showterm?id=HP:0002595
Set type: phenotype
Association: gene-phenotype associations by mapping disease genes to disease phenotypes
Measurement: association by data aggregation

Genes (9):
- CAVIN1 (caveolae associated protein 1)
- CFM1 (cystic fibrosis modifier 1)
- CFTR (CF transmembrane conductance regulator)
- FAH (fumarylacetoacetate hydrolase)
- FOXP3 (forkhead box P3)
- GUCY2C (guanylate cyclase 2C)
- HMBS (hydroxymethylbilane synthase)
- MTRFR (mitochondrial translation release factor in rescue)
- SLC6A8 (solute carrier family 6 member 8)
